Organism: Dictyostelium discoideum
Source: Gene Ontology annotations
Aspect: molecular function
Evidence codes: IBA biological aspect of ancestor; IDA direct assay; IEA electronic annotation

Genes annotated directly (6):
- cdk1 (CDC2 subfamily protein kinase): enables, IEA
- cdk7 (CDK family protein kinase): enables, IEA; IBA
- cdk8 (CDK family protein kinase): enables, IDA PMID:15196949; IEA
- cdk9-1 (CDK family protein kinase): enables, IEA; IBA
- cdk9-2 (CDK family protein kinase): enables, IEA; IBA
- DDB_G0278487 (CDK family protein kinase): enables, IBA

GO term: RNA polymerase II CTD heptapeptide repeat kinase activity
Catalysis of the reaction: ATP + RNA polymerase II large subunit CTD heptapeptide repeat (consensus YSPTSPS) = ADP + H+ + phosphorylated RNA polymerase II.
Identifier: GO:0008353
Synonyms: RNA polymerase II carboxy-terminal domain kinase activity
Parent terms: is a protein serine/threonine kinase activity; is a RNA polymerase II CTD heptapeptide repeat modifying activity
